Organism: Macaca mulatta
Source: Gene Ontology annotations
Aspect: molecular function
Evidence codes: IBA biological aspect of ancestor; IEA electronic annotation

Genes annotated directly (1):
- AOAH: enables, IEA; IBA

GO term: acyloxyacyl hydrolase activity
Catalysis of the reaction: 3-(acyloxy)acyl group of bacterial toxin = 3-hydroxyacyl group of bacterial toxin + a fatty acid.
Identifier: GO:0050528
Parent terms: is a carboxylic ester hydrolase activity
